# cardiac right atrium morphogenesis

Organism: Gallus gallus
Source: Gene Ontology annotations
Aspect: biological process
Evidence codes: IEA electronic annotation

The process in which the right cardiac atrium is generated and organized.

Genes annotated directly (1):
- NOTCH1 (notch 1): involved in, IEA

Identifier: GO:0003213
Parent terms: is a cardiac atrium morphogenesis
